# Vogt-Koyanagi-Harada syndrome

Organism: Homo sapiens
Source: Enrichr library Rare Diseases GeneRIF ARCHS4 Predictions
Set type: genes associated with a disease
Resource: https://www.ncbi.nlm.nih.gov/gene/about-generif

Genes (200):
ADAM8, ADCY7, ADGRE2, ADGRE5, ADORA2A, AKNA, ALOX5, AMPD3, AOAH, AP5B1, APBB1IP, APOBR, APOL3, APOL6, AQP9, ARAP1, ARHGAP25, ARHGAP27, ARHGAP30, ARHGAP4, ARHGAP45, ARHGAP9, ARHGEF1, ARID5A, ARRB2,
BCL3, BTN3A1, BTN3A3, C5AR1, CASP4, CCDC88B, CCR5, CD274, CD37, CD4, CD48, CD53, CDC42SE1, CORO1A, CSF2RB, CSK, CTSS, CYTH1, CYTH4, DENND1C, DHX58, DOCK2, DOCK8, DPEP2, DTX3L,
EFHD2, EHD1, ELF4, EVI2B, FGD2, FGD3, FGR, FMNL1, GBP2, GMIP, GPR132, GPSM3, GRK2, HCK, HCLS1, HELZ2, HLA-A, HLA-B, HLA-C, HLA-E, ICAM3, IKZF1, IL10RA, IL16, IL17RA,
IL4R, IL6R, IRF1, IRF5, IRF7, IRF9, ISG20, ITGAL, ITGAX, JAK3, JAML, KLF13, LAPTM5, LCP1, LCP2, LGALS9, LILRA6, LILRB1, LILRB2, LILRB3, LITAF, LRRC25, LSP1, LYN, MAN2B1,
MOB3A, MPEG1, MX2, MYD88, MYO1F, MYO1G, MYO9B, NBEAL2, NCF1, NCF1B, NCF1C, NCF2, NCKAP1L, NFAM1, NFKB1, NFKB2, NINJ1, NLRC5, NOD2, OAS2, OGFR, OSCAR, PARP10, PARP12, PARP14,
PARVG, PIK3AP1, PIK3CD, PIK3R5, PILRA, PLCB2, PPM1M, PPP1R18, PRKCD, PRKCH, PSD4, PSTPIP1, PTAFR, PTK2B, PTPN6, PTPRC, RAC2, RASAL3, RASSF5, RELB, RHBDF2, RHOG, RIN3, RIPOR2, RNF149,
RNF19B, RNF213, RPS6KA1, RUNX3, SASH3, SBNO2, SECTM1, SELPLG, SH3BP1, SIGLEC9, SIPA1, SLAMF7, SLC15A3, SLC43A2, SMAP2, SP100, SP110, SPI1, SQOR, STAT6, STX11, STXBP2, SUN2, TAGAP, TAP1,
TCIRG1, TEP1, TFEB, TGFB1, THEMIS2, TLR2, TLR8, TMC6, TMC8, TNFAIP2, TNFAIP8, TNFRSF14, TNFRSF1B, TNIP1, TRAF1, TRIM22, TRIM25, TYMP, UNC93B1, VASP, VAV1, VSIR, WAS, WIPF1, ZC3H12A
